# autophagy: decreased

Organism: Candida albicans SC5314
Source: Candida Genome Database phenotype annotations

The delivery and degradation of autophagy markers to the vacuole via the autophagic pathway.

Genes whose perturbation gives this phenotype (8):
- UME6 (Zn(II)2Cys6 transcription factor UME6): null, homozygous diploid, classical genetics PMID:42187793
- VMA2 (H(+)-transporting V1 sector ATPase subunit B): repressible, heterozygous diploid, classical genetics, repressing conditions (doxycycline) PMID:25038082
- KCS1 (inositol polyphosphate kinase): null, homozygous diploid, classical genetics, in response to DNA damage by MMS PMID:37913846; reduction of function, homozygous diploid, classical genetics, in response to DNA damage by MMS PMID:37913846
- VIP1: null, homozygous diploid, classical genetics PMID:33085539; null, homozygous diploid, classical genetics, in response to DNA damage by MMS PMID:37913846; reduction of function, homozygous diploid, classical genetics PMID:37913846
- VAM6: null, homozygous diploid, classical genetics, nitrogen starvation PMID:34057669
- ATG11: null, homozygous diploid, classical genetics, nitrogen starvation PMID:31284951
- IPK1 (inositol pentakisphosphate 2-kinase): null, homozygous diploid, classical genetics, in response to DNA damage by MMS PMID:37913846
- CCZ1: null, homozygous diploid, classical genetics PMID:26471407
